Organism: Homo sapiens
Source: DisGeNET, all sources
Class: Disease or Syndrome

Score 0.3 or more (1):
HBB

Score 0.1 to 0.3 (3):
- HBBP1 (hemoglobin subunit beta pseudogene 1)
- HBD (hemoglobin subunit delta)
- BCL11A (BCL11 transcription factor A)

Score below 0.1, mostly text-mined (4):
HBA1, HBA2, KLF1, HAMP

Disease: Hemoglobin E disease
UMLS: C0238159
